ammonium channel activity
Mus musculus, Gene Ontology annotations

Enables the energy-independent facilitated diffusion of ammonium through a transmembrane aqueous pore or channel.

Identifier: GO:0008519
Parent terms: is a channel activity
Aspect: molecular function
Evidence codes: IBA biological aspect of ancestor; IDA direct assay; IEA electronic annotation; IMP mutant phenotype; ISO sequence orthology; ISS sequence or structural similarity

Genes annotated directly (9):
- Aqp1 (aquaporin 1): enables, ISS; IBA; IEA; ISO
- Aqp6 (aquaporin 6): enables, ISS; ISO
- Aqp8 (aquaporin 8): enables, IMP PMID:16624991; ISS; ISO; IEA
- Rhag (Rh associated glycoprotein): enables, IMP PMID:19807729; IEA; ISS; IBA; 1 more
- Rhbg (Rh family B glycoprotein): enables, IDA PMID:16077082; IDA PMID:16131648; IDA PMID:16580864; IEA; 2 more
- Rhcg (Rh family C glycoprotein): enables, IDA PMID:15798090; IDA PMID:16131648; IDA PMID:16580864; IDA PMID:19020613; 3 more
- Rhd (Rh blood group, D antigen): enables, IEA; IBA
- Slc12a2 (solute carrier family 12, member 2): enables, ISO
- Slc12a5 (solute carrier family 12, member 5): enables, ISO; IEA
